Organism: Homo sapiens
Source: Human Phenotype Ontology gene annotations

Genes with this phenotype in their diseases (3):
- POPDC2 (popeye domain cAMP effector 2): Cardiac Conduction Disease with or without Dilated Cardiomyopathy 2 (OMIM:621367, 1/2)
- CALM2 (calmodulin 2): long QT syndrome 15 (OMIM:616249, 1/1)
- CALM1 (calmodulin 1): long QT syndrome 14 (OMIM:616247, 2/3)

Phenotype: 2:1 atrioventricular block
A type of second-degree atrioventricular block in which every other P wave is not conducted through the AV node such that only every other P wave is followed by a QRS complex.
Identifier: HP:0034305
Synonyms: 2:1 AV block
Parent terms: is a Second degree atrioventricular block
